Compounds and their targets, Probes & Drugs
Organism: Homo sapiens

PD227767: HRH1 (cellular pActivity 6.12); HTR6 (cellular pActivity 5.53)
VUF-10148: HRH1 (cellular pActivity 6.13); HRH4 (cellular pActivity 7.4)
PD217136: HRH1 (cellular pActivity 6.15)
PD218763: HRH1 (cellular pActivity 6.15)
GI-568122: HRH1 (cellular pActivity 6.37)
N-methyl-4,4-diphenylbutan-1-amine: HRH1 (cellular pActivity 6.41); HTR2A (cellular pActivity 6.12)
PD089571: HRH1 (cellular pActivity 6.81)
PD183381: HRH1 (cellular pActivity 6.86); HTR2A (cellular pActivity 6.32)
PD089577: HRH1 (cellular pActivity 6.92)
PD230465: HRH1 (cellular pActivity 6.92); HTR6 (cellular pActivity 5.98)
PD230842: HRH1 (cellular pActivity 7.14); HTR6 (cellular pActivity 6.16)
PD089573: HRH1 (cellular pActivity 7.19)
PD089583: HRH1 (cellular pActivity 7.21)
YM-344484: HRH1 (cellular pActivity 7.33); CCR3 (cellular pActivity 8.74)
PD089581: HRH1 (cellular pActivity 7.7)
PD089575: HRH1 (cellular pActivity 7.8)
BILASTINE: HRH1 (inverse agonist, antagonist; biochemical pActivity 7.19; drug target)
LEVOCETIRIZINE: HRH1 (inverse agonist, inhibitor, antagonist; biochemical pActivity 8.5; cellular pActivity 7.7; drug target)
A-349821: HRH1 (inverse agonist; biochemical pActivity 5.6); HRH3 (inverse agonist; biochemical pActivity 9.4)
(S)-cetirizine: HRH1 (inverse agonist; biochemical pActivity 6.7)
LY-2624803: HRH1 (modulator, antagonist; drug target)
PD051884: HRH1 (partial agonist; biochemical pActivity 5.34)
burimamide: HRH2 (agonist, antagonist; biochemical pActivity 5.65); HRH4 (antagonist; biochemical pActivity 7.05); HRH3 (antagonist; biochemical pActivity 7.1)
UR-PG146: HRH2 (agonist; biochemical pActivity 6.0); HRH1 (agonist; biochemical pActivity 4.4)
oxo-arpromidine: HRH2 (agonist; biochemical pActivity 7.0); HRH1 (agonist; biochemical pActivity 4.5)
LAVOLTIDINE: HRH2 (antagonist)
NIPEROTIDINE: HRH2 (antagonist)
METIAMIDE: HRH2 (antagonist; biochemical pActivity 6.29)
DALCOTIDINE: HRH2 (antagonist; biochemical pActivity 7.39)
BAY-9897: HRH2 (biochemical pActivity 5.01)
MIFENTIDINE: HRH2 (biochemical pActivity 7.76)
AMINOPOTENTIDINE: HRH2 (biochemical pActivity 8.01); HRH1 (biochemical pActivity 4.57)
BMY-25271: HRH2 (biochemical pActivity 8.2)
BMY 25368: HRH2 (cellular pActivity 7.8)
PIBUTIDINE: HRH2 (modulator)
EBROTIDINE: HRH2 (modulator, antagonist; drug target)
VUF15000: HRH3 (agonist; biochemical pActivity 8.4)
S-38093: HRH3 (antagonist)
A-304121: HRH3 (antagonist; biochemical pActivity 6.1; cellular pActivity 6.12); HRH1 (biochemical pActivity 4.16); HRH2 (biochemical pActivity 4.15)
GT2394: HRH3 (antagonist; biochemical pActivity 6.4)
